# regulation of DNA-templated transcription

Organism: Mus musculus
Source: Gene Ontology annotations
Aspect: biological process
Further genes annotated only to more specific terms: 1828
Evidence codes: IBA biological aspect of ancestor; IDA direct assay; IEA electronic annotation; IGI genetic interaction; IMP mutant phenotype; IPI physical interaction; ISA sequence alignment; ISO sequence orthology; ISS sequence or structural similarity; NAS non-traceable author statement; TAS traceable author statement

Any process that modulates the frequency, rate or extent of cellular DNA-templated transcription.

Genes annotated directly (253):
- Abcg4: involved in, IMP PMID:17916878
- Actl6a: involved in, NAS PMID:16634648
- Actr6: involved in, NAS PMID:16634648
- Adora2a: involved in, ISO; IEA
- Aebp1: acts upstream of or within, IDA PMID:7477299 | involved in, IBA; IEA
- Aebp2: acts upstream of or within, IDA PMID:10329662
- Aff3: involved in, IDA (has input Mdga2) PMID:25162227; IMP (has input Mdga2) PMID:25162227; IBA
- Ahr: involved in, IDA PMID:1314586; IEA; ISO
- Alx3: acts upstream of or within, ISO | involved in, IEA
- Ar (androgen receptor): acts upstream of or within, IDA PMID:12145204; IDA PMID:14576337 | involved in, IEA
- Arid3a: acts upstream of or within, IDA PMID:15456761
- Arnt2: acts upstream of or within, ISO PMID:11782478 | involved in, IEA
- Ascc1: acts upstream of or within, ISO | involved in, IBA
- Atf4: acts upstream of or within, IDA PMID:11916968 | involved in, IMP PMID:15775988; IMP PMID:21159964; IEA
- Bach1 (BTB and CNC homology 1, basic leucine zipper transcription factor 1): acts upstream of or within, IDA PMID:8887638 | involved in, IDA PMID:19170764; IEA
- Bach2: acts upstream of or within, IDA PMID:8887638 | involved in, IEA
- Bdp1: acts upstream of or within, ISA PMID:11161782
- Bhlha15: acts upstream of or within, TAS PMID:9073453
- Bmal1: acts upstream of or within, IDA PMID:12024206 | involved in, IDA PMID:22653727; IEA
- Carm1: acts upstream of or within, IDA PMID:10381882 | involved in, IBA
- Ccar2: involved in, IEA; IBA; ISO
- Cebpa (CCAAT/enhancer binding protein alpha): acts upstream of or within, IDA PMID:10075730 | involved in, NAS PMID:15664994; IEA; ISO
- Celsr2: involved in, IDA PMID:12755329
- Cited2 (Cbp/p300-interacting transactivator, with Glu/Asp-rich carboxy-terminal domain, 2): acts upstream of or within, TAS PMID:11823447 | involved in, IEA
- Cks1b: acts upstream of or within, IGI with Cks2 PMID:18625720
- Clock: acts upstream of or within, IDA PMID:12024206 | involved in, IDA PMID:22653727; IEA
- Cops5: acts upstream of or within, TAS PMID:9707402
- Creb1 (cAMP responsive element binding protein 1): acts upstream of or within, IDA PMID:12220541 | involved in, IEA
- Crebbp: acts upstream of or within, IDA PMID:12464179 | involved in, IMP PMID:11583620; IEA; ISO
- Creg1: acts upstream of or within, IDA PMID:9710587
- Crx: involved in, IDA PMID:16574740; IEA
- Csrnp1: acts upstream of or within, IMP PMID:17143286
- Ctcf: acts upstream of or within, IDA PMID:15143173
- Dach1: acts upstream of or within, IDA PMID:14628042; IMP PMID:14628042
- Daxx: acts upstream of or within, ISO PMID:15878163 | involved in, IBA
- Dbp: acts upstream of or within, TAS PMID:12024206 | involved in, IEA
- Ddit3 (DNA-damage inducible transcript 3): acts upstream of or within, IMP PMID:15601821 | involved in, IMP PMID:15775988; IMP PMID:19752026; IEA; ISO
- Dhrs7b: acts upstream of or within, IDA PMID:28930673; IMP PMID:28930673
- Dlx5: acts upstream of or within, IMP PMID:12142028 | involved in, IEA
- Dmap1: involved in, NAS PMID:16634648
- Dmd: acts upstream of or within, IMP (regulates DNA-templated transcription) PMID:7919967
- E2f1: acts upstream of or within, IDA PMID:11071387; IDA PMID:14593116; IDA PMID:14667810 | involved in, IEA; ISO
- E2f2: acts upstream of or within, IDA PMID:11095619 | involved in, IEA; ISS
- E2f3: acts upstream of or within, IDA PMID:11980909 | involved in, IEA
- E2f4: acts upstream of or within, TAS PMID:10983976; TAS PMID:10983977 | involved in, IEA; ISO
- E2f5: acts upstream of or within, IDA PMID:11591818 | involved in, IEA
- E2f7: acts upstream of or within, IDA PMID:12893818 | involved in, IEA
- E4f1: acts upstream of or within, TAS PMID:15226446
- Ebf1: acts upstream of or within, IDA PMID:14594818 | involved in, IEA
- Ebf4: acts upstream of or within, IDA PMID:12139918 | involved in, IEA
- Egr1 (early growth response 1): acts upstream of or within, IMP PMID:12165491
- Egr2: acts upstream of or within, IMP PMID:10704452; IMP PMID:16136673
- Elf3: acts upstream of or within, IDA PMID:11893733; IMP PMID:11984530 | involved in, IEA
- Elk1: acts upstream of or within, IDA PMID:12473665 | involved in, IEA
- Elk3: acts upstream of or within, IDA PMID:12975317 | involved in, IEA
- Ern2: involved in, IDA PMID:9755171; IEA
- Esr1: acts upstream of or within, IDA PMID:15322135 | involved in, IEA
- Esrrg: involved in, NAS PMID:10072763; IEA; ISS; ISO
- Etv6: acts upstream of or within, IDA PMID:12527908 | involved in, IEA
- Fli1: acts upstream of or within, IMP PMID:10981960 | involved in, IEA
- Fos (Fos proto-oncogene, AP-1 transcription factor subunit): acts upstream of or within, IMP PMID:11925568; IDA PMID:12220541 | involved in, IEA
- Foxa2: acts upstream of or within, IDA PMID:12488434 | involved in, IEA; ISO
- Foxa3: acts upstream of or within, IMP PMID:11546810 | involved in, IEA; ISO
- Foxl1: acts upstream of or within, TAS PMID:11555641 | involved in, IEA
- Foxn4: involved in, IDA PMID:22323600; IEA; IBA
- Foxo1: acts upstream of or within, IDA PMID:12488434 | involved in, IEA
- Foxo3: acts upstream of or within, IDA PMID:12930811 | involved in, IEA
- Gata4: acts upstream of or within, IDA PMID:9738004 | involved in, TAS PMID:20299672; IEA; ISO
- Gata5: acts upstream of or within, IDA PMID:9738004 | involved in, IEA
- Gcm1: acts upstream of or within, ISO | involved in, IEA
- Gli3 (GLI-Kruppel family member GLI3): acts upstream of or within, IMP (has input Shh) PMID:9152009 | involved in, IEA; ISO
- Gmcl1: acts upstream of or within, IDA PMID:11591818
- Grhl1: acts upstream of or within, ISA PMID:12175488
- Grhl2: acts upstream of or within, ISA PMID:12175488
- Hand2 (heart and neural crest derivatives expressed 2): acts upstream of or within, IDA PMID:15351717
- Hcfc1: involved in, IBA; ISO
- Hif1a: acts upstream of or within, IDA PMID:15456877; ISO PMID:11782478 | involved in, IEA; ISS; ISO
- Hmg20b: involved in, NAS PMID:10773667
- Hmga2: involved in, IEA; ISS; IBA; ISO
- Hnf1a: acts upstream of or within, IMP PMID:16880268
- Hnf4a: acts upstream of or within, IMP PMID:9053305 | involved in, IEA
- Hoxb5: acts upstream of or within, IDA PMID:12897140 | involved in, IEA
- Ifng: acts upstream of or within, IDA PMID:12050152
- Ikzf1: acts upstream of or within, IMP PMID:11805317 | involved in, IEA
- Ing4: involved in, IBA; IEA; ISS; ISO
- Ing5: involved in, IBA; IEA; ISS; ISO
- Irf8: acts upstream of or within, TAS PMID:12393690 | involved in, IEA
- Jun: acts upstream of or within, IMP PMID:11818961 | involved in, IEA
- Junb (jun B proto-oncogene, AP-1 transcription factor subunit): acts upstream of or within, IDA PMID:11818961 | involved in, IEA
- Kat14: involved in, ISS; ISO
- Kat2b: acts upstream of or within, TAS PMID:10722926 | involved in, NAS PMID:17694077; IEA; ISS
- Keap1: acts upstream of or within, IMP PMID:15087497
- Klf10: acts upstream of or within, IMP PMID:15657444
- Klf12: acts upstream of or within, IDA PMID:9858544
- Klf9: acts upstream of or within, IDA PMID:15117941
- Lbx1 (ladybird homeobox 1): acts upstream of or within, IDA PMID:15528197 | involved in, IEA
- Lef1: involved in, IMP PMID:23562159
- Maf (MAF bZIP transcription factor): acts upstream of or within, IMP PMID:10403649 | involved in, IEA
- Mafk: acts upstream of or within, IDA PMID:12220541; IDA PMID:8887638 | involved in, IEA
- Mapk14: acts upstream of or within, IDA PMID:20212154
- Mapk8ip1: acts upstream of or within, IDA PMID:9235893
- Max: acts upstream of or within, IGI with Mxd3 PMID:8521822; IGI with Mxd4 PMID:8521822; IGI with Myc PMID:8521822 | involved in, ISO
- Med1 (mediator complex subunit 1): acts upstream of or within, TAS PMID:10747854; IMP PMID:10882104; IDA PMID:9325263; TAS PMID:9708794
- Med23: acts upstream of or within, ISO
- Mef2a: acts upstream of or within, IDA PMID:12130539; IDA PMID:9738004
- Mef2b: acts upstream of or within, IDA PMID:12130539
- Mef2c: acts upstream of or within, IDA PMID:12130539 | involved in, ISO
- Mef2d: acts upstream of or within, IDA PMID:12130539
- Meis1: acts upstream of or within, IDA PMID:12183364 | involved in, IEA
- Mnat1: acts upstream of or within, IMP PMID:17276355
- Mnt: acts upstream of or within, IMP PMID:12970171; IMP PMID:16103876
- Musk: acts upstream of or within, IMP PMID:10320756
- Myb: acts upstream of or within, IDA PMID:12628004; IMP PMID:12660151 | involved in, IEA
- Myc: acts upstream of or within, IGI with Mxd3 PMID:8521822; IGI with Mxd4 PMID:8521822; IGI with Max PMID:8521822 | involved in, IDA PMID:31005419; IEA; ISO
- Mycbp: involved in, IEA; ISS; IBA; ISO
- Nab1: acts upstream of or within, IGI with Nab2 PMID:16136673 | involved in, IEA; IBA
- Nab2: acts upstream of or within, IGI with Nab1 PMID:16136673 | involved in, IEA; IBA
- Ncoa2: acts upstream of or within, IDA PMID:11675124; IDA PMID:12130539 | involved in, IEA
- Ndn: acts upstream of or within, IGI with E2f1 PMID:14593116
- Neo1: acts upstream of or within, IDA PMID:15520228
- Neurog3: involved in, ISO; IEA
- Nfatc3: acts upstream of or within, IDA PMID:16260608 | involved in, IEA
- Nfatc4: acts upstream of or within, IDA PMID:12796475 | involved in, IEA
- Nfe2l2: acts upstream of or within, IDA PMID:12220541 | involved in, IEA
- Nkx2-1: acts upstream of or within, IDA PMID:11733512 | involved in, IEA; ISO
- Nkx2-2: acts upstream of or within, IDA PMID:14573534 | involved in, IEA
- Nlk: involved in, IMP PMID:14720327
- Nr1d1: acts upstream of or within, IDA PMID:7838158 | involved in, IEA
- Nr1d2: acts upstream of or within, IDA PMID:7838158 | involved in, IEA
- Nr1h2 (nuclear receptor subfamily 1, group H, member 2): acts upstream of or within, IDA PMID:14739254 | involved in, IEA
- Nr1h3: acts upstream of or within, IDA PMID:14739254 | involved in, IEA
- Nr1i3: acts upstream of or within, IDA PMID:11891224 | involved in, IEA
- Nr3c1: acts upstream of or within, IDA PMID:10224232 | involved in, IDA (has input Tsc22d3) PMID:17081986; IEA; ISO
- Nr4a2: acts upstream of or within, IMP PMID:19906978 | involved in, IEA
- Nr5a1: acts upstream of or within, IDA PMID:12651892 | involved in, IEA
- Nrl: acts upstream of or within, IMP PMID:11694879 | involved in, IEA
- Nsd1: acts upstream of or within, TAS PMID:9628876 | involved in, IBA
- Nsd2: acts upstream of or within, IMP PMID:23241889 | involved in, IBA
- Nsmce3: acts upstream of or within, IDA PMID:14593116
- Ntn3: acts upstream of or within, ISA PMID:15520228
- Olig1: acts upstream of or within, ISS PMID:10719889
- Olig2: acts upstream of or within, IDA PMID:14573534; ISS PMID:10719889 | involved in, IEA
- Patz1: acts upstream of or within, IPI with PR:Q60974 PMID:16491076 | involved in, IEA
- Pax1 (paired box 1): acts upstream of or within, TAS PMID:10197584 | involved in, IEA
- Pax4: acts upstream of or within, TAS PMID:10197584 | involved in, IEA
- Pax5: acts upstream of or within, IDA PMID:14594818 | involved in, IEA
- Pax6: acts upstream of or within, TAS PMID:10197584 | involved in, IEA
- Pax7: acts upstream of or within, TAS PMID:10197584 | involved in, IEA
- Pax8: acts upstream of or within, TAS PMID:10197584 | involved in, IEA; ISO
- Pax9: acts upstream of or within, TAS PMID:10197584 | involved in, IEA
- Perm1 (PPARGC1 and ESRR induced regulator, muscle 1): involved in, IDA PMID:23836911; IEA; IBA
- Pgr: acts upstream of or within, IMP PMID:14681235 | involved in, IEA; ISO
- Pitx3: involved in, IDA PMID:17184956; IEA
- Pml: involved in, IEA; ISO | acts upstream of or within, IDA PMID:9845074
- Pou2f2 (POU domain, class 2, transcription factor 2): acts upstream of or within, IDA PMID:14978099 | involved in, IEA; ISO
- Pou4f1: acts upstream of or within, IMP PMID:12810599; IMP PMID:19906978 | involved in, IEA
- Pou5f1 (POU domain, class 5, transcription factor 1): acts upstream of or within, IDA PMID:12665572 | involved in, IEA; ISO
- Ppara: acts upstream of or within, TAS PMID:10377439 | involved in, IEA; ISO
- Pparg: involved in, IMP PMID:19041764; IEA
- Ppargc1a: acts upstream of or within, ISO (has input Hnf4a) PMID:27471003 | involved in, ISS; IEA; ISO
- Prkcq: involved in, IMP PMID:12782715
- Ptf1a: acts upstream of or within, IMP PMID:22232429; IMP PMID:9851981 | involved in, IDA PMID:15543146; ISS; ISO; IEA
- Rara: acts upstream of or within, IDA PMID:12079996; IDA PMID:12101409; IDA PMID:15322135 | involved in, IEA
- Rest: involved in, ISO; ISS
- Rfx3: involved in, IMP PMID:15121860; IMP PMID:19671664; IEA
- Rnf141: acts upstream of or within, IDA PMID:12804569
- Rora: acts upstream of or within, IDA PMID:7838156 | involved in, IDA PMID:18055760; IEA; ISO
- Rps6ka5: involved in, IDA PMID:12628924; IBA; IEA; ISO
- Rsf1: involved in, IEA; IBA; ISO
- Runx1: acts upstream of or within, IDA PMID:12807883 | involved in, IMP (happens during pro-T cell differentiation) PMID:29924977; IEA
- Runx1t1: acts upstream of or within, IDA PMID:15509789 | involved in, IEA
- Ruvbl1: involved in, NAS PMID:16634648
- Ruvbl2: involved in, NAS PMID:16634648
- Rxra: acts upstream of or within, IDA PMID:15322135 | involved in, IEA; ISO
- Sap18 (Sin3A-associated polypeptide 18): acts upstream of or within, ISO PMID:9511770
- Satb1: acts upstream of or within, IDA PMID:12692553 | involved in, IMP (happens during pro-T cell differentiation) PMID:29924977
- Shh: acts upstream of or within, IMP (has input Bmp4) PMID:11171399; IMP (has input Myf5) PMID:11171399; IMP PMID:11412027
- Sim1: acts upstream of or within, IDA PMID:11782478 | involved in, IEA
- Sin3a: acts upstream of or within, IMP PMID:15998811 | involved in, IEA
- Six1: acts upstream of or within, IDA PMID:14628042 | involved in, IEA
- Slc39a8: acts upstream of, IMP PMID:29337306; ISO
- Smad2 (SMAD family member 2): involved in, NAS PMID:35359452; IEA
- Smad3: involved in, NAS PMID:35359452; IEA; ISO
- Smad4 (SMAD family member 4): involved in, NAS PMID:35359452; IEA
- Smarca1: acts upstream of or within, TAS PMID:11980720 | involved in, ISO
- Snai3: acts upstream of or within, IDA PMID:10606664 | involved in, IBA
- Sox10: involved in, ISO; IEA
- Sox13: involved in, IMP PMID:23562159
- Sox17: involved in, IDA PMID:20802155
- Sox18: acts upstream of or within, IDA PMID:12446692
- Sox2: acts upstream of or within, IDA PMID:12665572 | involved in, IEA; ISO
- Sox21: acts upstream of or within, IDA PMID:12446692 | involved in, IEA
- Sox4: involved in, IMP PMID:23562159; ISS; IEA; ISO
- Sox6: acts upstream of or within, IDA PMID:12446692
- Sox9: acts upstream of or within, TAS PMID:10319868
- Sp1: acts upstream of or within, IMP PMID:12119294 | involved in, IMP PMID:27918959; ISO
- Sp3: acts upstream of or within, TAS PMID:15282343 | involved in, IEA; ISO
- Spi1: acts upstream of or within, IDA PMID:11980719; IDA PMID:14962908 | involved in, IEA; ISO
- Spib: acts upstream of or within, IDA PMID:11980719 | involved in, IEA
- Srcap: involved in, NAS PMID:16634648
- Srebf1: acts upstream of or within, IDA PMID:12242332 | involved in, IDA PMID:21459323
- Srebf2 (sterol regulatory element binding factor 2): acts upstream of or within, IDA PMID:12242332
- Srf: acts upstream of or within, IDA PMID:12525493
- Srrt: involved in, IDA PMID:22198669
- Srsf10: involved in, NAS PMID:9774382
- Ss18l1: acts upstream of or within, ISO PMID:14716005
- Stat3 (signal transducer and activator of transcription 3): involved in, NAS PMID:15664994; IEA; ISO
- Sumo1: acts upstream of or within, IDA PMID:15767674
- Tada2a: involved in, NAS PMID:17694077; ISS; ISO
- Tada3: involved in, NAS PMID:17694077; IEA; ISS; ISO
- Taf10: acts upstream of or within, TAS PMID:10469660 | involved in, NAS PMID:17694077
- Taf12: involved in, NAS PMID:17694077
- Taf5l: involved in, NAS PMID:17694077; IDA PMID:31005419; IBA; IEA
- Taf6l: involved in, NAS PMID:17694077; IDA PMID:31005419; IEA
- Taf9: involved in, NAS PMID:17694077
- Tbx19: acts upstream of or within, IDA PMID:12651892 | involved in, IEA
- Tbx5: acts upstream of or within, IMP PMID:16870172 | involved in, IEA
- Tcf3: acts upstream of or within, IDA PMID:15351717; IDA PMID:15520228; IGI with Ascl2 PMID:9676199; IGI with Snai1 PMID:9676199
- Tcf4: acts upstream of or within, IDA PMID:15351717
- Tcf7 (transcription factor 7, T cell specific): involved in, IMP PMID:23562159
- Tcf7l2 (transcription factor 7 like 2, T cell specific, HMG box): acts upstream of or within, IDA PMID:12861022
- Tead1: acts upstream of or within, IDA PMID:14762206 | involved in, IEA
- Terf2ip: involved in, IMP PMID:20622869; ISO
- Tfap2a: acts upstream of or within, IDA PMID:11522791 | involved in, IEA
- Tfap2c: acts upstream of or within, IMP PMID:9765260 | involved in, IEA
- Tfdp1: acts upstream of or within, IDA PMID:14667810 | involved in, IEA; ISS
- Tfdp2: acts upstream of or within, IDA PMID:11591818 | involved in, IEA
- Thrb: acts upstream of or within, TAS PMID:9927422 | involved in, IEA
- Tle1: acts upstream of or within, IDA PMID:15528197 | involved in, IEA
- Tmpo: acts upstream of or within, IDA PMID:11591818
- Trp53: acts upstream of or within, IDA PMID:12135983 | involved in, IEA; ISO
- Trp53bp1: acts upstream of or within, TAS PMID:8910340 | involved in, IEA
- Trrap: acts upstream of or within, IDA PMID:12464179 | involved in, NAS PMID:17694077
- Usp13: involved in, ISS; ISO
- Vdr: acts upstream of or within, IDA PMID:15322135 | involved in, IEA
- Vhl: involved in, IBA; ISO; IEA
- Vps72: involved in, NAS PMID:16634648
- Wnt1: involved in, TAS (has input Lmx1a; has input Fgf20; has input Lef1) PMID:26049140
- Wt1: acts upstream of or within, IDA PMID:11889045 | involved in, IEA
- Wwtr1: acts upstream of or within, IDA (has input Sftpc) PMID:14970209
- Yeats4: involved in, NAS PMID:16634648; IEA
- Yy1: acts upstream of or within, IDA PMID:11861914 | involved in, ISO; IEA
- Zbtb16: acts upstream of or within, IMP (regulates DNA-templated transcription) PMID:10835630
- Zbtb24: involved in, NAS PMID:15526281
- Zbtb4: involved in, IBA; IEA
- Zfp322a: involved in, IDA PMID:24550733
- Zfp422: involved in, NAS PMID:12489153
- Zfp467: acts upstream of or within, IDA PMID:12426389
- Zfp541: involved in, IMP PMID:34075040
- Zfp628: acts upstream of or within, IDA PMID:15556296
- Zmpste24: acts upstream of or within, IMP PMID:20961378
- Znhit1: involved in, NAS PMID:16634648
- Zzz3: involved in, ISS; ISO

Genes annotated directly: involved in, IEA (858):
1700020N01Rik 2010315B03Rik 2610008E11Rik 2610021A01Rik 2810021J22Rik 3300002I08Rik 4930522L14Rik 5730507C01Rik 9030624G23Rik A430033K04Rik AB010352 Abt1 Ago2 Ahdc1 Ahrr AI987944 Alx1 Alx4 Arid2 Arid4a Arnt Arx Asxl1 Asxl2 Asxl3
Atf1 Atf3 Atf6 Atf6b Atoh7 Atxn1 Atxn1l AU041133 AW146154 B020011L13Rik B230307C23Rik Barhl1 Barhl2 Barx1 Barx2 Batf Batf2 Batf3 BC024063 Bhlhe40 Bhlhe41 Bmal2 Bmyc Bsx Casz1
Cbfa2t2 Cbfa2t3 Cbfb Cdc5lrt8 Cdc5lrt9 Cdca7 Cdca7l Cdx1 Cdx2 Cdx4 Cebpd Cebpe Ciita Cited1 Cited4 Cnot2 Cnot3 Creb3 Creb3l1 Creb3l2 Creb3l3 Creb3l4 Creb5 Crebrf Crebzf
Ctr9 Cux1 Cux2 Dbx1 Dbx2 Dlx1 Dlx2 Dlx3 Dlx4 Dlx6 Dmbx1 Dmrt1 Dmrt2 Dmrt3 Dmrta1 Dmrta2 Dmrtb1 Dmrtc1b Dmrtc2 Dmtf1l Drgx Dvl1 E2f6 E2f8 Ebf2
Ebf3 Ehf Elf2 Elf4 Elf5 Elk4 Eloa Emsy Emx1 Emx2 En1 En2 Eomes Ep300 Epas1 Erf Erfl Erg Esr2 Esx1 Ets1 Ets2 Etv1 Etv2 Etv3
Etv3l Etv4 Etv5 Evx1 Evx2 Ewsr1 Fev Fosb Fosl1 Fosl2 Foxa1 Foxb1 Foxb2 Foxc2 Foxd1 Foxd2 Foxd3 Foxd4 Foxe1 Foxe3 Foxf1 Foxf2 Foxg1 Foxh1 Foxi1
Foxi2 Foxi3 Foxj1 Foxj2 Foxj3 Foxk1 Foxk2 Foxl2 Foxl3 Foxn1 Foxo6 Foxp1 Foxp2 Foxp3 Foxp4 Foxq1 Foxr1 Foxr2 Foxs1 Fubp1 Gabpa Gata1 Gata2 Gata3 Gata6
Gatad1 Gatad2b Gbx1 Gbx2 Gcm2 Gm10033 Gm10778 Gm11009 Gm12258 Gm14295 Gm14322 Gm14325 Gm14399 Gm14401 Gm14403 Gm14408 Gm14412 Gm14418 Gm14443 Gm14444 Gm15446 Gm17067 Gm17655 Gm21411 Gm29106
Gm35315 Gm3604 Gm45871 Gm4924 Gm5141 Gm6871 Gm7072 Gm9376 Gsc Gsc2 Gsx1 Gsx2 Gtf2h3 Hbp1 Helt Hes1 Hes2 Hes3 Hes5 Hes6 Hes7 Hesx1 Hey1 Hey2 Heyl
Hhex Hif3a Hira Hlf Hlx Hmx1 Hmx2 Hmx3 Hnf4g Hnrnpk Hoxa1 Hoxa10 Hoxa11 Hoxa13 Hoxa2 Hoxa3 Hoxa4 Hoxa5 Hoxa6 Hoxa7 Hoxa9 Hoxb1 Hoxb13 Hoxb2 Hoxb3
Hoxb4 Hoxb6 Hoxb7 Hoxb8 Hoxb9 Hoxc10 Hoxc11 Hoxc12 Hoxc13 Hoxc4 Hoxc5 Hoxc6 Hoxc8 Hoxc9 Hoxd1 Hoxd10 Hoxd11 Hoxd12 Hoxd13 Hoxd3 Hoxd4 Hoxd8 Hoxd9 Hsf1 Hsf2
Hsf3 Hsf4 Hsf5 Hsfy2 Ikzf2 Ikzf4 Irf1 Irf3 Irf4 Irf5 Irf6 Irf7 Irf9 Irx1 Irx2 Irx3 Irx4 Irx5 Irx6 Isl2 Isx Itgb3bp Jdp2 Kat5 Kat8
Kdm1a Khsrp Kmt2a Kmt2b Kmt2c Krabd5 L3mbtl1 L3mbtl2 L3mbtl3 L3mbtl4 Lbh Lhx1 Lhx2 Lhx3 Lhx4 Lhx5 Lhx6 Lhx8 Lhx9 Lin52 Lmx1a Lrif1 Lrrfip1 Lrrfip2 Mafa
Maff Mafg Mbtd1 Med15 Med31 Meis2 Meis3 Meox1 Meox2 Mga Mideas Mixl1 Mkx Mllt10 Mllt6 Mn1 Mnx1 Morf4l1 Morf4l2 Mrgbp Msl3l2 Msx1 Msx2 Msx3 Mta1
Mta2 Mta3 Mterf3 Mybbp1a Mybl1 Mycl Mycn Mycs Myf5 Myf6 Myod1 Myog Myrf Myrfl Myt1 Myt1l Nanog Ncoa1 Ncoa3 Nelfe Neurod1 Neurod2 Neurod4 Neurod6 Nfat5
Nfatc1 Nfatc2 Nfe2 Nfe2l1 Nfe2l3 Nfia Nfib Nfic Nfix Nfkb1 Nif3l1 Nkx1-1 Nkx1-2 Nkx2-3 Nkx2-4 Nkx2-6 Nkx2-9 Nkx3-1 Nkx3-2 Nkx6-1 Nkx6-2 Nkx6-3 Notch1 Notch2 Notch3
Notch4 Npas1 Npas2 Npas3 Npas4 Nr1h5 Nr1i2 Nr2c1 Nr2c2 Nr2e1 Nr2e3 Nr2f1 Nr2f6 Nr3c2 Nr4a1 Nr4a3 Nr6a1 Obox1 Obox3 Obox5 Obox6 Obox7 Otp Otx1 Otx2
Pask Pax2 Pax3 Pbx1 Pbx2 Pbx3 Pbx4 Pdx1 Phf20 Phox2a Phox2b Pknox1 Pknox2 Platr25 Pogk Pou2f1 Pou2f3 Pou3f3 Pou3f4 Pou4f2 Pou4f3 Pou5f2 Pou6f1 Pou6f2 Ppard
Ppp1r13l Prdm9 Prop1 Prox1 Prox2 Prrx1 Prrx2 Pwp1 Rarb Rarg Rax Rbak Rbpj Rbpjl Recql5 Rel Relb Rere Rex2 Rfx1 Rfx2 Rfx4 Rfx5 Rfx6 Rfx7
Rfx8 Rhox13 Rorb Rorc Rsl1 Rslcan18 Runx2 Runx3 Rxrb Rxrg Sap130 Sap25 Sap30bp Sbno2 Scmh1 Scml2 Setd2 Setd7 Sfmbt1 Sfmbt2 Shox2 Sim2 Sin3b Six2 Six4
Six5 Smad1 Smad5 Smad6 Smad7 Smad9 Smarca2 Smarca4 Smarcc1 Smarcc2 Sohlh2 Sox1 Sox14 Sox3 Spdef Spic Ssxa1 Ssxb1 Ssxb10 Ssxb13 Ssxb14 Ssxb15 Ssxb16 Ssxb2 Ssxb3
Ssxb5 Ssxb6 Ssxb8 Ssxb9 St18 Stat1 Stat2 Stat4 Stat5a Stat6 Sub1 Supt4a Supt4b T Taf15 Taf4 Tbr1 Tbx1 Tbx10 Tbx15 Tbx18 Tbx2 Tbx20 Tbx21 Tbx22
Tbx3 Tbx4 Tbx6 Tead2 Tead3 Tead4 Tef Tfap2b Tfap2d Tfap2e Tfe3 Tfeb Tgif1 Tgif2 Thra Tle2 Tle4 Tle5 Tle6 Tle7 Tlx1 Tlx2 Tlx3 Trp63 Trp73
Trps1 Tsg101 Tstd1 Uevld Uncx Usf1 Vax1 Vax2 Vgll1 Vgll2 Vgll3 Vgll4 Vsx2 Wdr43 Xbp1 Zbtb38 Zfhx2 Zfhx3 Zfhx4 Zfp1 Zfp1001 Zfp1004 Zfp1005 Zfp1006 Zfp1007
Zfp1008 Zfp101 Zfp1010 Zfp108 Zfp109 Zfp110 Zfp111 Zfp112 Zfp113 Zfp114 Zfp119a Zfp119b Zfp12 Zfp120 Zfp128 Zfp13 Zfp14 Zfp141 Zfp157 Zfp160 Zfp169 Zfp175 Zfp182 Zfp184 Zfp189
Zfp202 Zfp212 Zfp213 Zfp229 Zfp235 Zfp248 Zfp251 Zfp26 Zfp263 Zfp266 Zfp267 Zfp268 Zfp27 Zfp273 Zfp28 Zfp286 Zfp287 Zfp30 Zfp300 Zfp316 Zfp317 Zfp324 Zfp334 Zfp33b Zfp345
Zfp354a Zfp354b Zfp354c Zfp369 Zfp37 Zfp382 Zfp383 Zfp386 Zfp39 Zfp398 Zfp40 Zfp418 Zfp426 Zfp429 Zfp433 Zfp442 Zfp445 Zfp446 Zfp454 Zfp455 Zfp457 Zfp458 Zfp459 Zfp46 Zfp472
Zfp473 Zfp493 Zfp51 Zfp52 Zfp523 Zfp53 Zfp534 Zfp54 Zfp551 Zfp558 Zfp560 Zfp563 Zfp566 Zfp568 Zfp57 Zfp58 Zfp582 Zfp583 Zfp59 Zfp595 Zfp597 Zfp599 Zfp60 Zfp600 Zfp605
Zfp606 Zfp607a Zfp607b Zfp61 Zfp612 Zfp617 Zfp619 Zfp626 Zfp641 Zfp647 Zfp65 Zfp658 Zfp661 Zfp663 Zfp667 Zfp677 Zfp68 Zfp688 Zfp689 Zfp69 Zfp7 Zfp706 Zfp707 Zfp708 Zfp709
Zfp711 Zfp712 Zfp715 Zfp719 Zfp72 Zfp729a Zfp729b Zfp735 Zfp738 Zfp74 Zfp746 Zfp747 Zfp747l1 Zfp748 Zfp758 Zfp759 Zfp760 Zfp763 Zfp764 Zfp764l1 Zfp772 Zfp773 Zfp777 Zfp78 Zfp780b
Zfp786 Zfp788 Zfp790 Zfp791 Zfp799 Zfp808 Zfp809 Zfp81 Zfp810 Zfp811 Zfp819 Zfp82 Zfp820 Zfp825 Zfp84 Zfp846 Zfp85 Zfp850 Zfp867 Zfp868 Zfp869 Zfp87 Zfp870 Zfp871 Zfp872
Zfp873 Zfp874a Zfp874b Zfp879 Zfp882 Zfp9 Zfp90 Zfp92 Zfp93 Zfp930 Zfp931 Zfp932 Zfp933 Zfp934 Zfp936 Zfp937 Zfp938 Zfp94 Zfp940 Zfp941 Zfp942 Zfp943 Zfp944 Zfp945 Zfp946
Zfp947 Zfp948 Zfp949 Zfp950 Zfp951 Zfp952 Zfp953 Zfp954 Zfp955a Zfp955b Zfp958 Zfp959 Zfp960 Zfp961 Zfp963 Zfp964 Zfp97 Zfp970 Zfp971 Zfp972 Zfp975 Zfp976 Zfp978 Zfp979 Zfp980
Zfp981 Zfp982 Zfp983 Zfp984 Zfp985 Zfp987 Zfp988 Zfp989 Zfp990 Zfp991 Zfp992 Zfp993 Zfp994 Zfp995 Zfp997 Zfp998 Zfx Zfy1 Zfy2 Zglp1 Zik1 Zim1 Zkscan1 Zkscan14 Zkscan16
Zkscan17 Zkscan2 Zkscan3 Zkscan5 Zkscan6 Zkscan7 Zkscan8 Zmynd8

Genes annotated directly: involved in, IEA; ISO (59):
Tbp, Irf2, Tle3, Acvr1b, Bmp2, Fus, Isl1, Taf1d, Insr, Tcfl5, Tgfbrap1, Acvrl1, Dvl2, Atf7, Aire, Zscan21, Rela, Taf1b, Nfyc, Tfec, Acvr2b, Nfya, Nkx2-5, Stat5b, Tgfbr1,
Ppie, Nfyb, Mafb, Nr1h4, Smarca5, Elf1, Gli1, Trip4, Kat2a, Mzf1, Phb1, Lmx1b, Jund, Nfkb2, Igsf1, Atf5, Taf1c, Pitx2, Hdac10, Rnf40, Pitx1, Taf1a, Jade1, Mitf, Pou1f1,
Eng, Crem, Nr2f2, Pou3f2, Rnf20, Cxxc1, Ing2, Bptf, Pou3f1

Genes annotated directly: involved in, IBA (109):
Zbtb11, Spin2c, Zfp462, Zfp335, Zfp827, Prmt8, Zfp142, Atf7ip2, Gm20825, Gm20914, Gm21719, Gm20834, Ash1l, Snai2, Prmt7, Gm28171, Gm20821, Scrt2, Zfp280c, Nsd3, Actr5, Ssty1, Dpf1, Nono, Aff1,
Zfp521, Actr8, Wwc1, Prmt2, Gm20918, Pogz, Wwc2, Nfxl1, Spin2d, Lin54, Kdm5a, Zfp513, Zfat, Aff2, Zfp646, Brca2, Bnc2, Prmt9, Setd5, Actrt1, Pspc1, Baz1a, Aff4, Zfp488, Gm21874,
Gm21778, Spin4, Zfp280d, Gm21118, Gm21310, Kdm5d, Gm21721, Apbb2, Mlf1, Mlf2, Gm21812, Brd4, Zfp507, Gm20873, Fezf2, Zfp536, Sfpq, Brd2, Sap30, Hcfc2, Thap7, Plag1, Zfp516, Prmt5, Kmt2e,
Apbb3, Kdm5c, Zfp768, Rybp, Gm20830, Spin2e, Prmt6, Gm21854, Gpbp1l1, Spin1, Scrt1, Pbxip1, Tesmin, Zfp664, Sap30l, Dek, Prmt1, Gm20815, Snai1, Apbb1, Zfp64, Zup1, Atf7ip, Prdm8, Setbp1,
Zfp407, Gm29049, Kdm5b, Dpf2, Spin2g, Yaf2, Brd3, Prmt3, Gpbp1

Genes annotated directly: involved in, ISO (16):
Brpf1 Fzd7 Lrp6 Arrb1 Zfp326 Ptp4a3 Zbtb7a Mxi1 Erc1 Pias2 Grm5 Zfp217 Ifnk Zhx1 Mapk8 Klf1

Genes annotated directly: involved in, ISS (6):
- Brd1 (bromodomain containing 1)
- Brpf3 (bromodomain and PHD finger containing, 3)
- Gli2 (GLI-Kruppel family member GLI2)
- Jade2 (jade family PHD finger 2)
- Jade3 (jade family PHD finger 3)
- Ube2l3 (ubiquitin-conjugating enzyme E2L 3)

Genes annotated directly: involved in, IEA; ISS; ISO (20):
Atf2, Cebpb, Dr1, Esrra, Esrrb, Foxc1, Foxo4, Kat6a, Kat6b, Kat7, Mbip, Meaf6, Msl3, Nr5a2, Rb1, Sertad3, Sgf29, Sufu, Wdr5, Yeats2

Genes annotated directly: involved in, ISS; IEA; ISO (16):
Lyl1 Ogg1 Rnf6 Hinfp Ybx1 Thap1 Tcim Rnf14 Spty2d1 Zfp703 Hint1 Chek2 Efemp1 Hp1bp3 Mier1 Ppargc1b

Genes annotated directly: involved in, IEA; IBA (16):
Ccar1, Crebl2, Foxm1, Foxn2, Foxn3, Gm19965, Gm32687, Gon4l, Hmga1, Nfil3, Nfilz, Sbno1, Sohlh1, Vsx1, Zfp282, Zfp977

Genes annotated directly: involved in, IBA; IEA; ISO (4):
- Brdt (bromodomain, testis-specific)
- Rbbp4 (retinoblastoma binding protein 4, chromatin remodeling factor)
- Rbbp7 (retinoblastoma binding protein 7, chromatin remodeling factor)
- Utp4 (UTP4 small subunit processome component)

Genes annotated directly: involved in, ISS; IBA; IEA; ISO (4):
- Ascc2 (activating signal cointegrator 1 complex subunit 2)
- Rps6ka4 (ribosomal protein S6 kinase A4)
- Zfp219 (zinc finger protein 219)
- Atp1b4 (ATPase Na+/K+ transporting, beta 4 polypeptide)

Shown not to apply (1):
Cebpg

Complexes and other annotated entities (14):
- SRCAP chromatin remodeling complex: involved in, NAS PMID:16634648
- HBO1-4.2 histone acetyltransferase complex: involved in, ISS
- MOZ3 histone acetyltransferase complex: involved in, ISS
- MORF2 histone acetyltransferase complex: involved in, ISS
- RB1-E2F2-DP1 transcription repressor complex: involved in, ISS
- SMAD2-SMAD3-SMAD4 complex: involved in, NAS PMID:35359452
- HBO1-5.3 histone acetyltransferase complex: involved in, ISS
- MORF3 histone acetyltransferase complex: involved in, ISS
- MOZ2 histone acetyltransferase complex: involved in, ISS
- PCAF histone acetylase complex: involved in, NAS PMID:17694077
- GLI2-SUFU complex: involved in, ISS
- HBO1-5.2 histone acetyltransferase complex: involved in, ISS
- PCAF-containing ATAC complex: involved in, ISS
- HBO1-4.3 histone acetyltransferase complex: involved in, ISS

Identifier: GO:0006355
Synonyms: regulation of cellular transcription, DNA-dependent; regulation of transcription, DNA-dependent; regulation of transcription, DNA-templated
Parent terms: is a regulation of gene expression; is a regulation of RNA biosynthetic process
Regulates: regulates DNA-templated transcription
Child terms with annotated genes: regulation of transcription by galactose (1); regulation of transcription by RNA polymerase I (45); regulation of transcription by RNA polymerase II (2457); regulation of transcription by RNA polymerase III (28); regulation of mating-type specific transcription, DNA-templated (1); regulation of DNA-templated transcription elongation (107); negative regulation of DNA-templated transcription (1368); positive regulation of DNA-templated transcription (1760); carbon catabolite regulation of transcription (2); regulation of transcription by glucose (5); regulation of piRNA transcription (1); regulation of lncRNA transcription (2); regulation of miRNA transcription (78); regulation of mitochondrial transcription (10); regulation of DNA-templated transcription initiation (88)
